# abnormality of the femoral head

Organism: Homo sapiens
Source: Harmonizome dataset HPO Gene-Disease Associations
Set type: phenotype
Association: gene-phenotype associations by mapping disease genes to disease phenotypes
Measurement: association by data aggregation

An abnormality of the femoral head. (Human Phenotype Ontology, HP_0003368)

Genes (28):
CCN6 TRPS1 SBDS COL2A1 SMARCAL1 IHH SLC26A2 SLC39A13 CHST3 IFT140 ACAN PLOD3 COL11A2 GNPTG CDC6 KIF22 COL10A1 DYM PCNT RET TRAPPC2 TBX4 MATN3 COMP ADAMTSL2
IDUA CREBBP RAB33B

Link: http://compbio.charite.de/hpoweb/showterm?id=HP:0003368
